Organism: Caenorhabditis elegans
Source: WormEnrichr library Pfam Domains 2019
Set type: genes whose proteins contain a domain or belong to a family

Genes (12):
- unc-13 (Phorbol ester/diacylglycerol-binding protein unc-13;Protein kinase C)
- lin-45 (Raf homolog serine/threonine-protein kinase)
- pkc-1 (Protein kinase C;Protein kinase C-like 1B)
- vav-1 (Protein vav;Protein vav-1)
- dgk-5 (Diacylglycerol kinase;Putative diacylglycerol kinase K06A1.6)
- dgk-3 (putative diacylglycerol kinase 3)
- dkf-2 (Serine/threonine-protein kinase dkf-2)
- mrck-1 (Serine/threonine-protein kinase mrck-1;non-specific serine/threonine protein kinase)
- dkf-1 (Serine/threonine-protein kinase dkf-1)
- pkc-3 (Protein kinase C-like 3)
- tpa-1 (Protein kinase C-like 1)
- pkc-2 (Protein kinase C;Protein kinase C-like 2)

Gene list: C1 1
